heparan sulfate proteoglycan metabolic process (GO:0030201)
Caenorhabditis elegans, WormEnrichr library GO Biological Process GeneRIF

Set type: genes linked to the term through PubMed papers that mention both

Genes (16):
- chst-1 (Carbohydrate sulfotransferase chst-1)
- crt-1 (Calreticulin)
- eel-1 (HECT-type E3 ubiquitin transferase)
- egl-15 (Myoblast growth factor receptor egl-15;receptor protein-tyrosine kinase)
- epi-1 (Laminin-like protein epi-1)
- hse-5 (D-glucuronyl C5-epimerase)
- hst-2 (Heparan sulfate 2-O-sulfotransferase hst-2)
- kal-1 (WAP-type 'four-disulfide core)
- lon-2 (LONg)
- mir-79 (ncRNA)
- pyr-1 (Glutamine-dependent carbamoyl-phosphate synthase)
- rab-11.1 (Ras-related protein rab-11.1)
- sdn-1 (Syndecan;putative syndecan)
- unc-5 (Netrin receptor unc-5)
- unc-52 (Basement membrane proteoglycan;Basement membrane-specific heparan sulfate proteoglycan core protein;Ig-like domain-containing protein)
- unc-6 (Netrin unc-6)
